Appbp2
Mus musculus, miEAA, miRTarBase mature

microRNAs (2):
- mmu-miR-717
- mmu-miR-3097-3p
